Organism: Homo sapiens
Source: Enrichr library Rummagene transcription factors
Set type: gene sets mined from supplementary tables of open-access papers
Resource: https://rummagene.com/

Genes (32):
- JCAD (junctional cadherin 5 associated)
- GUCY1A1 (guanylate cyclase 1 soluble subunit alpha 1)
- APOB (apolipoprotein B)
- APOC1 (apolipoprotein C1)
- PLG (plasminogen)
- ATP2B1 (ATPase plasma membrane Ca2+ transporting 1)
- LIPA (lipase A, lysosomal acid type)
- MIA3 (MIA SH3 domain ER export factor 3)
- IL6R (interleukin 6 receptor)
- FLT1 (fms related receptor tyrosine kinase 1)
- MRAS (muscle RAS oncogene homolog)
- PCSK9 (proprotein convertase subtilisin/kexin type 9)
- ZC3HC1 (zinc finger C3HC-type containing 1)
- SORT1 (sortilin 1)
- HHIPL1 (HHIP like 1)
- SMG6 (SMG6 nonsense mediated mRNA decay factor)
- ANKS1A (ankyrin repeat and sterile alpha motif domain containing 1A)
- TRIB1 (tribbles pseudokinase 1)
- HDAC9 (histone deacetylase 9)
- KCNK5 (potassium two pore domain channel subfamily K member 5)
- LDLR (low density lipoprotein receptor)
- CXCL12 (C-X-C motif chemokine ligand 12)
- EDNRA (endothelin receptor type A)
- PDGFD (platelet derived growth factor D)
- PLPP3 (phospholipid phosphatase 3)
- ABO (ABO, alpha 1-3-N-acetylgalactosaminyltransferase and alpha 1-3-galactosyltransferase)
- WDR12 (WD repeat domain 12)
- SH2B3 (SH2B adaptor protein 3)
- LPL (lipoprotein lipase)
- ADAMTS7 (ADAM metallopeptidase with thrombospondin type 1 motif 7)
- PHACTR1 (phosphatase and actin regulator 1)
- UBE2Z (ubiquitin conjugating enzyme E2 Z)

Set: PMC4589895-NIHMS64693-supplement-Tables.xlsx-Suppl Table 5-Supplementary Table 5 Comparison Of 48 Previously Published CAD Loci And 8 Novel Additive Loci With MI Subphenotype Meta-Analysis Results MITF
Study: PMC4589895
